Organism: Homo sapiens
Source: Harmonizome dataset Pathway Commons Protein-Protein Interactions
Set type: interacting protein
Association: protein-protein associations from low-throughput or high-throughput protein-protein interaction data
Measurement: association by data aggregation

Genes (39):
ACAA1, ACD, ACOT13, CHAMP1, CLN3, GOT1, HLA-B, IDH1, IDH3G, IKBKE, MAGEA6, MPLKIP, MRPL53, NDUFA2, NDUFA7, NRF1, PNP, POT1, RBMS1, SARNP, SCO2, SF1, SLIRP, SNX3, SPR,
SRPRB, SRRM2, STOM, STX7, SUMO2, TERF1, TERF2IP, TIAL1, TIMM44, TOMM40, TYMS, UBC, UBE4B, VDAC3

Gene set: SBDS
Shwachman-Bodian-Diamond syndrome. This gene encodes a member of a highly conserved protein family that exists from archaea to vertebrates and plants. The encoded protein may function in RNA metabolism. Mutations within this gene are associated with Shwachman-Bodian-Diamond syndrome. An alternative transcript has been described, but its biological nature has not been determined. This gene has a closely linked pseudogene that is distally located. [provided by RefSeq, Jul 2008] (NCBI Entrez Gene Database, 51119)
Link: http://www.ncbi.nlm.nih.gov/gene/51119
